Organism: Homo sapiens
Source: Harmonizome dataset Pathway Commons Protein-Protein Interactions
Set type: interacting protein
Association: protein-protein associations from low-throughput or high-throughput protein-protein interaction data
Measurement: association by data aggregation

Genes (32):
- USP41P (ubiquitin specific peptidase 41, pseudogene)
- MYL6 (myosin light chain 6)
- UBC (ubiquitin C)
- PCNA (proliferating cell nuclear antigen)
- MX1 (MX dynamin like GTPase 1)
- SGTA (small glutamine rich tetratricopeptide repeat co-chaperone alpha)
- EIF2AK2 (eukaryotic translation initiation factor 2 alpha kinase 2)
- KDM3B (lysine demethylase 3B)
- IKBKG (inhibitor of nuclear factor kappa B kinase regulatory subunit gamma)
- MLF1 (myeloid leukemia factor 1)
- TRIM54 (tripartite motif containing 54)
- MAPK3 (mitogen-activated protein kinase 3)
- NME1 (NME/NM23 nucleoside diphosphate kinase 1)
- IFIT1 (interferon induced protein with tetratricopeptide repeats 1)
- PLCG1 (phospholipase C gamma 1)
- STAT1 (signal transducer and activator of transcription 1)
- FKBP5 (FKBP prolyl isomerase 5)
- TTC1 (tetratricopeptide repeat domain 1)
- IFNAR2 (interferon alpha and beta receptor subunit 2)
- JAK1 (Janus kinase 1)
- CACYBP (calcyclin binding protein)
- UBE2E1 (ubiquitin conjugating enzyme E2 E1)
- FKBPL (FKBP prolyl isomerase like)
- NUDCD3 (NudC domain containing 3)
- ISG15 (ISG15 ubiquitin like modifier)
- ZDHHC17 (zDHHC palmitoyltransferase 17)
- SKP2 (S-phase kinase associated protein 2)
- MX2 (MX dynamin like GTPase 2)
- RIGI (RNA sensor RIG-I)
- AARSD1 (alanyl-tRNA synthetase domain containing 1)
- STIP1 (stress induced phosphoprotein 1)
- TMEM14A (transmembrane protein 14A)

Gene set: USP18
ubiquitin specific peptidase 18. The protein encoded by this gene belongs to the ubiquitin-specific proteases (UBP) family of enzymes that cleave ubiquitin from ubiquitinated protein substrates. It is highly expressed in liver and thymus, and is localized to the nucleus. This protein efficiently cleaves only ISG15 (a ubiquitin-like protein) fusions, and deletion of this gene in mice results in a massive increase of ISG15 conjugates in tissues, indicating that this protein is a major ISG15-specific protease. Mice lacking this gene are also hypersensitive to interferon, suggesting a function of this protein in downregulating interferon responses, independent of its isopeptidase activity towards ISG15. [provided by RefSeq, Sep 2011] (NCBI Entrez Gene Database, 11274)
Link: http://www.ncbi.nlm.nih.gov/gene/11274
